Relations of Homo sapiens DHX33 in curated interaction databases, through Pathway Commons

DHX33 interacts with BCAR1 (BioGRID) [PMID 33001583]; BRD7 (BioGRID) [PMID 30940648]; CCNF (BioGRID) [PMID 33729478]; CFTR (IntAct) [PMID 36012204]; DDX23 (BioGRID) [PMID 34079125]; DHX40 (BioGRID) [PMID 34079125]; DMWD (BioGRID) [PMID 33961781]; DYNLT1 (BioGRID) [PMID 30217970]; E2F3 (IntAct) [PMID 22157815]; EIF6 (BioGRID) [PMID 34079125]; ELAVL1 (BioGRID) [PMID 19322201]; ESR1 (IntAct/BioGRID) [PMID 31527615]; ESR2 (BioGRID) [PMID 29509190]; FKBP5 (BioGRID) [PMID 35271311]; FOXA1 (BioGRID) [PMID 27926873]; H4C1 (BioGRID) [PMID 30804502]; H4C11 (BioGRID) [PMID 30804502]; H4C12 (BioGRID) [PMID 30804502]; H4C13 (BioGRID) [PMID 30804502]; H4C14 (BioGRID) [PMID 30804502]; H4C15 (BioGRID) [PMID 30804502]; H4C16 (BioGRID) [PMID 30804502]; H4C2 (BioGRID) [PMID 30804502]; H4C3 (BioGRID) [PMID 30804502]; H4C4 (BioGRID) [PMID 30804502].
DHX33 interacts with H4C5 (BioGRID) [PMID 30804502]; H4C6 (BioGRID) [PMID 30804502]; H4C8 (BioGRID) [PMID 30804502]; H4C9 (BioGRID) [PMID 30804502]; HNRNPH1 (BioGRID) [PMID 26760575]; HNRNPU (IntAct/BioGRID) [PMID 26496610]; IFI16 (BioGRID) [PMID 25693804]; KIF14 (BioGRID) [PMID 31586073]; LDLRAD1 (BioGRID) [PMID 33961781]; LYN (BioGRID) [PMID 34079125]; MAPK9 (BioGRID) [PMID 23602568]; MNDA (IntAct/BioGRID) [PMID 25665578]; MPG (BioGRID) [PMID 23537643]; MRPL38 (BioGRID) [PMID 33961781]; MYC (BioGRID) [PMID 29467282, 36424410]; NIFK (BioGRID) [PMID 34079125]; NLRP3 (BioGRID) [PMID 25172487]; NOP56 (IntAct/BioGRID) [PMID 26496610, 34079125]; NUDCD1 (IntAct/BioGRID) [PMID 25036637]; PARP1 (BioGRID) [PMID 34079125]; PLEKHA4 (BioGRID) [PMID 31091453]; POLR1G (BioGRID) [PMID 34079125]; POLR3K (BioGRID) [PMID 33961781]; POTEI (BioGRID) [PMID 33961781]; PPP1R15A (IntAct) [PMID 29109149].
DHX33 interacts with PRC1 (BioGRID) [PMID 31586073]; PRKCB (IntAct/BioGRID) [PMID 31980649]; PRKN (BioGRID) [PMID 35509820]; PRPF4 (IntAct/BioGRID) [PMID 26496610]; PTGES3 (BioGRID) [PMID 33961781]; RNF2 (BioGRID) [PMID 24457600]; RPL10 (IntAct/BioGRID) [PMID 26496610]; RPL31 (BioGRID) [PMID 34079125]; RPS24 (BioGRID) [PMID 34079125]; RPS6 (IntAct/BioGRID) [PMID 29568061, 34079125]; RUFY3 (BioGRID) [PMID 33961781]; SQSTM1 (BioGRID) [PMID 30581152]; TERF2 (BioGRID) [PMID 20811636]; TRIM25 (BioGRID) [PMID 29117863]; TRIM28 (BioGRID) [PMID 29955894]; TRIM33 (BioGRID) [PMID 25172487]; USP36 (IntAct/BioGRID) [PMID 19615732, 26186194, 28514442, 33961781, 35271311]; ZNF330 (BioGRID) [PMID 34079125]; ZRANB1 (BioGRID) [PMID 35944360].